# hearing abnormality

Organism: Homo sapiens
Source: Harmonizome dataset HPO Gene-Disease Associations
Set type: phenotype
Association: gene-phenotype associations by mapping disease genes to disease phenotypes
Measurement: association by data aggregation

An abnormality of the sensory perception of sound. (Human Phenotype Ontology, HP_0000364)

Genes (786):
A2ML1, AAAS, ABCA12, ABCA4, ABCB6, ABCC9, ABCD1, ABHD12, ABHD5, ACO2, ACOX1, ACSL4, ACTB, ACTC1, ACTG1, ACTN2, ACVR1, ACY1, ADAMTSL2, ADCY1, ADGRV1, ADK, AIFM1, AIPL1, AK2,
AKT1, ALG11, ALMS1, ALOX12B, ALOXE3, ALX3, AMER1, AMMECR1, ANKH, ANKRD11, ANOS1, ANTXR1, AP1S2, ARHGEF6, ARID1A, ARID1B, ARL2BP, ARL6, ARSB, ARSL, ARVCF, ASCL1, ASPA, ASPM, ASXL1,
ATP1A2, ATP1A3, ATP6V0A4, ATP6V1B1, ATRX, B3GLCT, BAG3, BAZ1B, BBIP1, BBS1, BBS10, BBS12, BBS2, BBS4, BBS5, BBS7, BBS9, BCAP31, BCOR, BCR, BCS1L, BDNF, BEAN1, BEST1, BMP15,
BMP4, BPNT2, BRAF, BRCA2, BRIP1, BSND, BTD, BTK, BTRC, BUB1, BUB1B, BUB3, CA4, CACNA1A, CASK, CATSPER2, CCBE1, CCDC50, CD151, CDC6, CDH23, CDHR1, CDK5RAP2, CDT1, CEP290,
CEP57, CERKL, CERS3, CFAP418, CHCHD10, CHD7, CHL1, CHN1, CHRNG, CHST14, CHST3, CHSY1, CIB2, CISD2, CLCN7, CLCNKA, CLCNKB, CLDN14, CLIP2, CLPP, CLRN1, CNGA1, CNGB1, CNTN4, COA5,
COCH, COL10A1, COL11A1, COL11A2, COL1A1, COL1A2, COL2A1, COL4A3, COL4A4, COL4A5, COL7A1, COL9A1, COL9A2, COL9A3, COLEC11, COMT, COQ2, COQ6, COX10, COX14, COX15, COX20, COX6B1, COX7B, CRB1,
CRBN, CREBBP, CRKL, CRX, CRYAB, CSPP1, CSRP3, CTC1, CTLA4, CTSA, DCAF17, DCHS1, DDX11, DES, DHCR7, DHDDS, DHODH, DIABLO, DIAPH1, DIAPH3, DKC1, DLX5, DMD, DMP1, DNAAF3,
DNAI1, DNASE1L3, DNMT1, DOLK, DSG2, DSPP, DUSP6, DUX4, EBP, ECE1, EDN1, EDN3, EDNRB, EFNB1, EFTUD2, EHMT1, ELAC2, ELN, EPG5, EPHX1, ERCC1, ERCC2, ERCC3, ERCC4, ERCC5,
ERCC6, ERCC8, ERF, ESPN, ESRRB, EXT1, EYA1, EYA4, EYS, FAM161A, FAM20C, FANCA, FANCB, FANCC, FANCD2, FANCE, FANCF, FANCG, FANCI, FANCL, FANCM, FARS2, FASTKD2, FAT4, FBN1,
FBXW4, FERMT1, FEZF1, FGF10, FGF17, FGF3, FGF8, FGF9, FGFR1, FGFR2, FGFR3, FHL2, FIG4, FKBP14, FKTN, FLII, FLNA, FLNB, FLRT3, FMR1, FOXC1, FOXI1, FOXRED1, FRAS1, FREM2,
FRG1, FSCN2, FSHR, FTO, FUCA1, G6PC3, GAA, GABRD, GALC, GALE, GALNS, GATA1, GATA2, GATA3, GATAD1, GBA1, GBA2, GDF3, GDF5, GDF6, GDNF, GFER, GIPC3, GJA1, GJB1,
GJB2, GJB3, GJB4, GJB6, GJC2, GLA, GLB1, GLI3, GLYCTK, GMPPA, GMPPB, GNAQ, GNAS, GNPTAB, GNPTG, GNS, GP1BB, GPC3, GPSM2, GRHL2, GRIP1, GRXCR1, GSC, GSDME, GTF2I,
GTF2IRD1, GUCA1B, GUCY2D, GUSB, HARS1, HARS2, HBB, HCCS, HDAC4, HDAC8, HESX1, HGD, HGF, HGSNAT, HIRA, HLA-DPB1, HNF1B, HOXA1, HOXA11, HOXA2, HS6ST1, HSD17B10, HSD17B4, IDH3B, IDS,
IDUA, IFT27, IGBP1, IGF1, IKBKG, IL17RD, ILDR1, IMPDH1, IMPG2, INSR, IQCB1, IRX5, ITM2B, JAK2, KAT6B, KCNAB2, KCNE1, KCNE5, KCNJ10, KCNJ13, KCNQ1, KCNQ4, KDM6A, KIF7, KISS1R,
KIT, KIZ, KLHL7, KLLN, KMT2D, KRAS, L1CAM, L2HGDH, LAMA4, LARS2, LCA5, LDB3, LEMD3, LETM1, LHFPL5, LHX1, LHX3, LIG4, LIMK1, LMNA, LMNB1, LMNB2, LMX1B, LOXHD1, LRAT,
LRP2, LRP4, LRP5, LRTOMT, LZTFL1, MAK, MAN2B1, MANBA, MAPK1, MARS2, MARVELD2, MASP1, MBTPS2, MED12, MEOX1, MERTK, MFN2, MGAT2, MGP, MIR96, MITF, MKKS, MKS1, MOGS, MPL,
MPZ, MT-ATP8, MT-CO1, MT-CO2, MT-CO3, MT-ND1, MT-ND4, MT-ND5, MT-ND6, MT-TE, MT-TF, MT-TH, MT-TK, MT-TL1, MT-TP, MT-TQ, MT-TS1, MT-TS2, MT-TW, MYBPC3, MYCN, MYD88, MYH14, MYH3, MYH6,
MYH7, MYH9, MYO15A, MYO1A, MYO3A, MYO6, MYO7A, MYPN, NAA10, NAGA, NAGLU, NBN, NDP, NDRG1, NDUFA1, NDUFA10, NDUFA11, NDUFA12, NDUFA2, NDUFA9, NDUFAF1, NDUFAF2, NDUFAF3, NDUFAF4, NDUFAF5,
NDUFAF6, NDUFB3, NDUFB9, NDUFS1, NDUFS2, NDUFS3, NDUFS4, NDUFS6, NDUFS7, NDUFS8, NDUFV1, NDUFV2, NEK2, NELFA, NEU1, NEXN, NF2, NFIX, NHP2, NIPAL4, NIPBL, NLRP12, NLRP3, NMNAT1, NOG,
NOP10, NOTCH2, NOTCH3, NPHP1, NR2E3, NR4A2, NR5A1, NRAS, NRL, NRTN, NSD1, NSD2, NSDHL, NSMF, NSUN2, NUBPL, OFD1, OPA1, ORC1, ORC4, ORC6, OTOA, OTOF, OTX2, P2RX2,
PALB2, PAX1, PAX2, PAX3, PAX6, PCARE, PCDH15, PCNT, PDE4D, PDE6A, PDE6B, PDE6G, PDK3, PDZD7, PEPD, PET100, PEX1, PEX10, PEX11B, PEX12, PEX13, PEX14, PEX16, PEX19, PEX2,
PEX26, PEX3, PEX5, PEX6, PEX7, PGM3, PHEX, PHF6, PHOX2B, PHYH, PIEZO2, PIGA, PIGL, PIGV, PIK3CA, PIK3R1, PITX2, PJVK, PLA2G6, PLN, PLOD3, PLP1, PMP22, PNPLA1, PNPLA2,
PNPT1, POLA1, POLD1, POLG, POLR1C, POLR1D, POMK, POR, PORCN, POU3F4, POU4F3, PQBP1, PRCD, PRDM16, PRDM5, PRKAR1A, PROK2, PROKR2, PROM1, PRPF3, PRPF31, PRPF4, PRPF6, PRPF8, PRPH2,
PRPS1, PRRT2, PRRX1, PRTN3, PSEN1, PSEN2, PSMC3IP, PTCH1, PTDSS1, PTEN, PTH1R, PTPN11, PTPN22, PTPRQ, RAB23, RAB40AL, RAD21, RAD51C, RAF1, RAI1, RBM20, RBM8A, RBP3, RD3, RDH12,
RDX, RECQL4, RET, RFC2, RGR, RHO, RIT1, RLBP1, RMND1, RNASET2, ROBO3, ROM1, ROR2, RP1, RP2, RP9, RPE65, RPGR, RPGRIP1, RPS6KA3, RRM2B, RTEL1, RUNX2, SAG, SALL1,
SALL4, SBF2, SC5D, SCN1A, SCN5A, SDCCAG8, SDHA, SDHAF2, SDHB, SDHC, SDHD, SEM1, SEMA3A, SEMA3E, SEMA4A, SERAC1, SERPINB6, SETBP1, SF3B4, SGCD, SGSH, SH3TC2, SHANK3, SHOC2, SIX1,
SIX5, SIX6, SKI, SLC17A8, SLC19A2, SLC25A4, SLC26A2, SLC26A4, SLC26A5, SLC29A3, SLC33A1, SLC4A11, SLC52A2, SLC52A3, SLC7A14, SLCO5A1, SLITRK6, SLX4, SMAD4, SMARCA4, SMARCB1, SMARCE1, SMC1A, SMC3, SMCHD1,
SMPX, SNAI2, SNAP29, SNRNP200, SNX10, SOS1, SOST, SOX10, SOX11, SOX2, SOX3, SOX9, SPATA7, SPRY4, SPTLC1, SQSTM1, SRCAP, ST3GAL5, STAMBP, STRC, SUCLA2, SUCLG1, SULF1, SUMF1, SURF1,
SYNE4, TACO1, TACR3, TAFAZZIN, TBC1D24, TBL2, TBX1, TBX2, TBX22, TBX4, TBX6, TCAP, TCF12, TCIRG1, TCOF1, TCTN3, TECTA, TERC, TERT, TET2, TFAP2A, TFAP2B, TGFB1, TGM1, THRB,
TIMM8A, TINF2, TK2, TMC1, TMIE, TMPO, TMPRSS3, TNFRSF11A, TNFRSF11B, TNFSF11, TNNC1, TNNI3, TNNT2, TOPORS, TP63, TPM1, TPRN, TRIM32, TRIOBP, TRPS1, TRPV3, TRPV4, TSPEAR, TTC19, TTC8,
TTN, TTR, TUB, TUBB4A, TULP1, TWIST1, TWNK, TXNRD2, TYMP, TYR, UBR1, UFD1, UGT1A1, USB1, USH1C, USH1G, USH2A, VCL, VHL, VIPAS39, VPS13B, VPS33B, WDPCP, WDR11, WFS1,
WHRN, WNT10B, WNT5A, WRAP53, WT1, XPA, XPNPEP3, YAP1, ZBTB20, ZNF469, ZNF513

Link: http://compbio.charite.de/hpoweb/showterm?id=HP:0000364
